Organism: Homo sapiens
Source: DisGeNET, all sources
Class: Neoplastic Process

Score below 0.1, mostly text-mined (9):
- CDKN2A (cyclin dependent kinase inhibitor 2A)
- CDKN2B (cyclin dependent kinase inhibitor 2B)
- STMN1 (stathmin 1)
- MKI67 (marker of proliferation Ki-67)
- TNKS (tankyrase)
- MBD2 (methyl-CpG binding domain protein 2)
- ADIPOQ (adiponectin, C1Q and collagen domain containing)
- MIB1 (MIB E3 ubiquitin protein ligase 1)
- ZBTB7C (zinc finger and BTB domain containing 7C)

Disease: Adult Atypical Meningioma
UMLS: C1332184
